Gene list: mitochondrion localization (GO:0051646)
Species: Drosophila melanogaster
Database: FlyEnrichr library GO Biological Process GeneRIF
Set type: genes linked to the term through PubMed papers that mention both

Genes (15):
- bnl (branchless)
- AGO3 (Argonaute 3)
- Rbf (Retinoblastoma-family protein)
- polo (polo)
- Hsp22 (Heat shock protein 22)
- Drp1 (Dynamin related protein 1)
- mask (multiple ankyrin repeats single KH domain)
- Miro (Mitochondrial Rho)
- park (parkin)
- Lrpprc2 (Leucine-rich pentatricopeptide repeat containing 2)
- cathD (cathepsin D)
- dnk (deoxyribonucleoside kinase)
- Debcl (Death executioner Bcl-2)
- osk (oskar)
- Pink1 (PTEN-induced putative kinase 1)
